Organism: Homo sapiens
Source: Harmonizome dataset GO Biological Process Annotations
Set type: biological process
Association: gene-biological process associations from curated gene annotations
Measurement: association by literature curation

Genes (20):
DEFA6, C9, TUSC2, DEFA4, MBL2, HAMP, TREM1, DCD, DEFA5, CAMP, ALB, HTN1, GNLY, NCF1, APOL1, S100A12, ELANE, DEFA3, HTN3, CTSG

Gene set: killing of cells of other organism
Any process in an organism that results in the killing of cells of another organism, including in some cases the death of the other organism. Killing here refers to the induction of death in one cell by another cell, not cell-autonomous death due to internal or other environmental conditions. (Gene Ontology, GO_0031640)
Link: http://amigo.geneontology.org/amigo/term/GO:0031640
